# angiotensin type II receptor activity

Organism: Xenopus laevis
Source: Gene Ontology annotations
Aspect: molecular function
Evidence codes: IEA electronic annotation

An angiotensin receptor activity that acts via Gi protein coupling and cGMP (NO) generation, and may also act via additional signaling mechanisms.

Genes annotated directly: enables, IEA (4):
agtr1.L, agtr1.S, agtr2.L, gper1.S

Identifier: GO:0004945
Parent terms: is a angiotensin receptor activity
